Organism: Homo sapiens
Source: miEAA, NPInter mature

microRNAs (220):
hsa-miR-101-3p, hsa-miR-106a-3p, hsa-miR-106b-3p, hsa-miR-10b-3p, hsa-miR-1193, hsa-miR-1204, hsa-miR-1207-3p, hsa-miR-1237-3p, hsa-miR-1248, hsa-miR-1251-5p, hsa-miR-1253, hsa-miR-125b-2-3p, hsa-miR-126-3p, hsa-miR-1267, hsa-miR-1270, hsa-miR-1273c, hsa-miR-1279, hsa-miR-1283, hsa-miR-129-1-3p, hsa-miR-129-2-3p, hsa-miR-1305, hsa-miR-130a-3p, hsa-miR-130b-3p, hsa-miR-132-3p, hsa-miR-1321,
hsa-miR-133b, hsa-miR-138-2-3p, hsa-miR-140-3p, hsa-miR-145-3p, hsa-miR-148a-3p, hsa-miR-148b-3p, hsa-miR-152-3p, hsa-miR-16-1-3p, hsa-miR-17-3p, hsa-miR-1825, hsa-miR-185-3p, hsa-miR-186-3p, hsa-miR-191-3p, hsa-miR-199a-3p, hsa-miR-199b-3p, hsa-miR-19a-3p, hsa-miR-19b-1-5p, hsa-miR-19b-2-5p, hsa-miR-202-3p, hsa-miR-204-5p, hsa-miR-2053, hsa-miR-208a-3p, hsa-miR-208b-3p, hsa-miR-20a-3p, hsa-miR-20b-3p,
hsa-miR-21-3p, hsa-miR-211-5p, hsa-miR-2113, hsa-miR-214-3p, hsa-miR-221-3p, hsa-miR-222-3p, hsa-miR-223-3p, hsa-miR-2278, hsa-miR-25-3p, hsa-miR-26a-2-3p, hsa-miR-296-3p, hsa-miR-298, hsa-miR-299-3p, hsa-miR-29a-3p, hsa-miR-300, hsa-miR-301a-3p, hsa-miR-301b-3p, hsa-miR-302a-3p, hsa-miR-302b-3p, hsa-miR-302c-3p, hsa-miR-302d-3p, hsa-miR-302e, hsa-miR-30a-3p, hsa-miR-30b-3p, hsa-miR-30c-1-3p,
hsa-miR-30d-3p, hsa-miR-30e-3p, hsa-miR-3121-3p, hsa-miR-3133, hsa-miR-3134, hsa-miR-3136-5p, hsa-miR-3145-3p, hsa-miR-3154, hsa-miR-3157-5p, hsa-miR-3159, hsa-miR-3160-3p, hsa-miR-3163, hsa-miR-3176, hsa-miR-3177-3p, hsa-miR-3184-5p, hsa-miR-32-3p, hsa-miR-329-3p, hsa-miR-331-3p, hsa-miR-335-3p, hsa-miR-33b-3p, hsa-miR-340-3p, hsa-miR-34a-3p, hsa-miR-34b-3p, hsa-miR-34c-3p, hsa-miR-361-3p,
hsa-miR-362-3p, hsa-miR-363-3p, hsa-miR-3666, hsa-miR-367-3p, hsa-miR-369-3p, hsa-miR-371a-3p, hsa-miR-372-3p, hsa-miR-373-3p, hsa-miR-374a-3p, hsa-miR-374b-3p, hsa-miR-374c-5p, hsa-miR-376c-3p, hsa-miR-377-3p, hsa-miR-381-3p, hsa-miR-410-3p, hsa-miR-411-3p, hsa-miR-421, hsa-miR-423-3p, hsa-miR-4267, hsa-miR-4275, hsa-miR-4276, hsa-miR-4278, hsa-miR-4279, hsa-miR-4282, hsa-miR-4283,
hsa-miR-4295, hsa-miR-4304, hsa-miR-4307, hsa-miR-432-3p, hsa-miR-4323, hsa-miR-449a, hsa-miR-449b-3p, hsa-miR-449c-3p, hsa-miR-452-3p, hsa-miR-454-3p, hsa-miR-488-3p, hsa-miR-489-3p, hsa-miR-490-3p, hsa-miR-493-3p, hsa-miR-496, hsa-miR-499a-3p, hsa-miR-505-3p, hsa-miR-512-3p, hsa-miR-513c-5p, hsa-miR-514b-3p, hsa-miR-515-3p, hsa-miR-518a-3p, hsa-miR-518c-3p, hsa-miR-519a-3p, hsa-miR-519b-3p,
hsa-miR-519c-3p, hsa-miR-519d-3p, hsa-miR-519e-3p, hsa-miR-520a-3p, hsa-miR-520b-3p, hsa-miR-520c-3p, hsa-miR-520d-3p, hsa-miR-520e-3p, hsa-miR-520g-3p, hsa-miR-520h, hsa-miR-524-3p, hsa-miR-526b-3p, hsa-miR-527, hsa-miR-539-5p, hsa-miR-541-3p, hsa-miR-548a-3p, hsa-miR-548b-3p, hsa-miR-548c-3p, hsa-miR-548d-3p, hsa-miR-548e-3p, hsa-miR-548f-3p, hsa-miR-548g-3p, hsa-miR-548l, hsa-miR-548m, hsa-miR-548n,
hsa-miR-548p, hsa-miR-548t-5p, hsa-miR-548u, hsa-miR-550a-5p, hsa-miR-551b-3p, hsa-miR-552-3p, hsa-miR-553, hsa-miR-556-3p, hsa-miR-561-3p, hsa-miR-562, hsa-miR-564, hsa-miR-570-3p, hsa-miR-573, hsa-miR-577, hsa-miR-590-3p, hsa-miR-592, hsa-miR-595, hsa-miR-596, hsa-miR-597-5p, hsa-miR-600, hsa-miR-602, hsa-miR-603, hsa-miR-607, hsa-miR-616-3p, hsa-miR-618,
hsa-miR-633, hsa-miR-641, hsa-miR-644a, hsa-miR-649, hsa-miR-655-3p, hsa-miR-656-3p, hsa-miR-657, hsa-miR-663b, hsa-miR-668-3p, hsa-miR-762, hsa-miR-770-5p, hsa-miR-888-3p, hsa-miR-892a, hsa-miR-92a-1-5p, hsa-miR-92b-3p, hsa-miR-93-3p, hsa-miR-934, hsa-miR-936, hsa-miR-942-5p, hsa-miR-944

microRNA set: SOX4
